Compounds and their targets, Probes & Drugs
Organism: Homo sapiens

PD190185: SCN5A (biochemical pActivity 5.6; cellular pActivity 5.6)
PD192191: SCN5A (biochemical pActivity 5.6; cellular pActivity 5.6)
PD189367: SCN5A (biochemical pActivity 5.6; cellular pActivity 5.6); KCNH2 (cellular pActivity 5.0); SCN9A (biochemical pActivity 6.8; cellular pActivity 6.8)
PD191899: SCN5A (biochemical pActivity 5.6; cellular pActivity 5.6); SCN9A (biochemical pActivity 7.06; cellular pActivity 7.06)
PD189680: SCN5A (biochemical pActivity 5.72); SCN9A (biochemical pActivity 8.3)
PD190188: SCN5A (biochemical pActivity 5.72; cellular pActivity 5.72)
PD189733: SCN5A (biochemical pActivity 5.72; cellular pActivity 5.72); KCNH2 (cellular pActivity 5.01); SCN9A (biochemical pActivity 6.82; cellular pActivity 6.82)
PD189740: SCN5A (biochemical pActivity 5.72; cellular pActivity 5.72); KCNH2 (cellular pActivity 5.18); SCN9A (biochemical pActivity 6.78; cellular pActivity 6.78)
PD192151: SCN5A (biochemical pActivity 5.72; cellular pActivity 5.72); SCN9A (biochemical pActivity 7.21; cellular pActivity 7.21)
PD192074: SCN5A (biochemical pActivity 5.74; cellular pActivity 5.74)
PD190352: SCN5A (biochemical pActivity 5.74; cellular pActivity 5.75); SCN9A (biochemical pActivity 6.3; cellular pActivity 6.3)
PD189497: SCN5A (biochemical pActivity 5.75; cellular pActivity 5.75); SCN2A (biochemical pActivity 5.75; cellular pActivity 5.75)
PD189274: SCN5A (biochemical pActivity 5.76; cellular pActivity 5.76); SCN2A (biochemical pActivity 5.92; cellular pActivity 5.92)
PD191840: SCN5A (biochemical pActivity 5.76; cellular pActivity 5.76); SCN9A (biochemical pActivity 6.91; cellular pActivity 6.91)
PD190379: SCN5A (biochemical pActivity 5.77; cellular pActivity 5.77); SCN9A (biochemical pActivity 5.49; cellular pActivity 5.5)
PD191965: SCN5A (biochemical pActivity 5.77; cellular pActivity 5.77); SCN9A (biochemical pActivity 6.15; cellular pActivity 6.16)
PD192252: SCN5A (biochemical pActivity 5.77; cellular pActivity 5.77); SCN9A (biochemical pActivity 6.59; cellular pActivity 6.58)
PD191647: SCN5A (biochemical pActivity 5.78)
PD192240: SCN5A (biochemical pActivity 5.78; cellular pActivity 5.78); SCN9A (biochemical pActivity 6.38; cellular pActivity 6.38)
PD190262: SCN5A (biochemical pActivity 5.78; cellular pActivity 5.78); SCN9A (biochemical pActivity 7.46; cellular pActivity 7.46)
PD190275: SCN5A (biochemical pActivity 5.7; cellular pActivity 5.7); SCN9A (biochemical pActivity 5.7; cellular pActivity 5.7); KCNH2 (cellular pActivity 5.1)
PD190432: SCN5A (biochemical pActivity 5.8); SCN9A (biochemical pActivity 6.9; cellular pActivity 6.9)
PD191928: SCN5A (biochemical pActivity 5.82)
PD192134: SCN5A (biochemical pActivity 5.82; cellular pActivity 5.82)
PD190136: SCN5A (biochemical pActivity 5.82; cellular pActivity 5.82); KCNH2 (biochemical pActivity 5.07); SCN9A (biochemical pActivity 6.36; cellular pActivity 6.36)
PD189259: SCN5A (biochemical pActivity 5.82; cellular pActivity 5.82); SCN2A (biochemical pActivity 5.86; cellular pActivity 5.86)
PD191634: SCN5A (biochemical pActivity 5.82; cellular pActivity 5.82); SCN9A (biochemical pActivity 7.64; cellular pActivity 7.64)
PD191619: SCN5A (biochemical pActivity 5.82; cellular pActivity 5.87); SCN9A (biochemical pActivity 6.85; cellular pActivity 6.87)
PD192167: SCN5A (biochemical pActivity 5.83; cellular pActivity 5.83)
PD191530: SCN5A (biochemical pActivity 5.84; cellular pActivity 5.72); SCN9A (biochemical pActivity 7.28; cellular pActivity 7.28)
PD190261: SCN5A (biochemical pActivity 5.84; cellular pActivity 5.84); SCN9A (biochemical pActivity 7.09; cellular pActivity 7.09)
PD190530: SCN5A (biochemical pActivity 5.84; cellular pActivity 5.84); SCN9A (biochemical pActivity 7.36; cellular pActivity 7.36)
PD192189: SCN5A (biochemical pActivity 5.85; cellular pActivity 5.85)
US9694002, 129: SCN5A (biochemical pActivity 5.86)
PD189418: SCN5A (biochemical pActivity 5.87; cellular pActivity 5.87); SCN9A (biochemical pActivity 7.54; cellular pActivity 7.54)
PD189980: SCN5A (biochemical pActivity 5.88); SCN9A (biochemical pActivity 6.09); CYP2C9 (biochemical pActivity 4.69)
PD191823: SCN5A (biochemical pActivity 5.88; cellular pActivity 5.88); SCN9A (biochemical pActivity 7.06; cellular pActivity 7.06)
PD192105: SCN5A (biochemical pActivity 5.89; cellular pActivity 5.89)
PD192176: SCN5A (biochemical pActivity 5.89; cellular pActivity 5.89)
PD190116: SCN5A (biochemical pActivity 5.8; cellular pActivity 5.72); SCN2A (biochemical pActivity 5.24); SCN1A (biochemical pActivity 5.32)
